Gene list: Orf virus ORF057 putative protein-tyrosine phosphatase
Species: Homo sapiens
Database: Enrichr library Virus-Host PPI P-HIPSTer 2020
Set type: human proteins that interact, or are predicted to interact, with a virus or viral protein
Resource: http://phipster.org/

Genes (76):
APP, ATM, BAG3, BAIAP2L1, CBL, CD8A, CDK2, CHERP, CUL1, DUSP1, DUSP10, DUSP13B, DUSP14, DUSP15, DUSP16, DUSP18, DUSP19, DUSP2, DUSP21, DUSP22, DUSP23, DUSP26, DUSP28, DUSP29, DUSP3,
DUSP4, DUSP5, DUSP6, DUSP7, DUSP8, DUSP9, EGFR, EP300, ESR1, EZR, GRB2, GRK2, GRK3, HOXA1, HOXB1, HSPA4, HSPA5, HSPA8, ING5, ITGA4, LILRB2, MSN, NPM1, PICK1, PIK3R1,
POU2F1, PTPMT1, RAD23B, SGTA, SIN3A, SPTA1, SRC, SSH1, SSH2, SSH3, STAT1, STAT3, STYX, STYXL1, STYXL2, TNNI1, TNNI2, TUBA1A, TUBGCP4, TUBGCP6, UBC, UBD, VARS1, VCAM1, VHL,
YWHAZ
